Organism: Caenorhabditis elegans
Source: WormBase phenotype annotations

Genes whose perturbation gives this phenotype (9):
- F16B3.4 (ncRNA): (allele) WBPaper00037916
- egl-2 (Potassium voltage-gated channel protein eag): (allele) WBPaper00037916
- tnt-3 (TropoNin T;Troponin T): (RNAi) WBPaper00027020
- unc-103 (Cyclic nucleotide-binding domain-containing protein;Potassium voltage-gated channel unc-103): (allele) WBPaper00032000
- daf-2 (Insulin-like receptor subunit beta;Protein kinase domain-containing protein;receptor protein-tyrosine kinase): (allele) WBPaper00032000
- plc-3 (1-phosphatidylinositol 4,5-bisphosphate phosphodiesterase gamma plc-3): (allele) WBPaper00032000; (RNAi) WBPaper00032000
- tnt-2 (Troponin T): (RNAi) WBPaper00027020
- tnt-4 (Troponin T, skeletal muscle): (RNAi) WBPaper00027020
- mup-2 (Troponin T): (RNAi) WBPaper00027020

Phenotype: spontaneous spicule protraction
Males exhibit spicule-muscle seizures leading to inappropriately timed protraction compared to control.
Identifier: WBPhenotype:0001741
Parent terms: is a spicule protraction variant
